Cell type: Pan leukocyte, Cornea
Species: Homo sapiens
Database: CellMarker 2.0
Papers: Time- and Stimulus-Dependent Characteristics of Innate Immune Cells in Organ-Cultured Human Corneal Tissue. Journal of innate immunity 2021 (PMID 34182556)
Tissue: Cornea
Condition: normal

Marker genes (1):
- PTPRC (protein tyrosine phosphatase receptor type C): reported as CD45; experiment (PMID 34182556)
